# vesicle transport along microtubule

Organism: Mus musculus
Source: miEAA, miRPathDB GO Biological process mature

microRNAs (1):
- mmu-miR-16-5p
